# retinitis pigmentosa 59

Organism: Xenopus tropicalis
Source: Alliance of Genome Resources disease annotations
Evidence codes: IEA electronic annotation

A retinitis pigmentosa that has material basis in mutation in the DHDDS gene on chromosome 1p36.11.

Associated genes (1):
- dhdds (dehydrodolichyl diphosphate synthase subunit): implicated via orthology, IEA based on DHDDS (Hsa), Dhdds (Dme), Dhdds (Mmu)

Identifier: DOID:0110352
Synonyms: retinitis pigmentosa type 59; RP59
Parent terms: is a autosomal recessive disease; is a retinitis pigmentosa
